Organism: Homo sapiens
Source: DISEASES (Jensen lab), knowledge channel; confidence from 1 to 5

Genes annotated directly: confidence 5, MedlinePlus (6):
- ARHGAP31 (Rho GTPase activating protein 31)
- DLL4 (delta like canonical Notch ligand 4)
- DOCK6 (dedicator of cytokinesis 6)
- EOGT (EGF domain specific O-linked N-acetylglucosamine transferase)
- NOTCH1 (notch receptor 1)
- RBPJ (recombination signal binding protein for immunoglobulin kappa J region)

Term: Adams-Oliver syndrome
A syndrome characterized by defects of the scalp (aplasia cutis congenita), abnormalities of the fingers, toes, arms and legs.
Identifier: DOID:0060227
Synonyms: absence defect of limbs, scalp, and skull; AOS; aplasia cutis congenita, congenital heart defect, and frontonasal cysts; aplasia cutis congenita with terminal transverse limb defects; aplasia cutis of the scalp; congenital defect of skull and scalp
Parent terms: is a ectodermal dysplasia; is a syndrome; is a scalp dermatosis; is a Congenital Limb Deformities
